GO term: multicellular organismal-level homeostasis
Species: Sus scrofa
Database: Gene Ontology annotations
Description: Any process involved in the maintenance of an internal steady state at the level of the multicellular organism.
Identifier: GO:0048871
Parent terms: is a multicellular organismal process; is a homeostatic process
Child terms with annotated genes: temperature homeostasis (27); tissue homeostasis (73); homeostasis of number of cells (93); anatomical structure homeostasis (73); energy homeostasis (28); multicellular organismal-level chemical homeostasis (28)
Aspect: biological process
Evidence codes: IEA electronic annotation

Genes annotated directly (2):
- POC1B (POC1 centriolar protein B): involved in, IEA
- PPARGC1A (PPARG coactivator 1 alpha): involved in, IEA

Further genes annotated to more specific terms (235):
A0A287BS91, ABCA3, ABCB10, ACACB, ADGRV1, AHSP, ALAS2, AMPD2, ANKH, ANXA1, AQP1, AQP2, ATP5IF1, AVPR2, BBS1, BBS10, BBS12, BMP6, BPIFA1, C16orf74, CASP3, CCN3, CD34, CDH3, CDHR1,
CDIN1, CEBPA, CEBPG, CFTR, CIB2, CIDEA, CKB, CLRN1, CNGB1, CNTN2, COMP, CRACD, CRB2, CTSH, CX3CR1, CXADR, DCLK2, DLL1, DMTN, DNAJC28, DOCK10, DRAM2, DYRK3, EGR1, EIF4G1,
EPO, F1RII5, F2R, FAS, FLCN, FLVCR1, FOXC1, FOXN1, FRAS1, FREM1, FREM2, FTO, GAPT, GATA1, GPR15LG, GPR183, GPR55, GPR82, GUCA2B, HAMP, HAS2, HBA, HBB, HBE1, HBM,
HBQ1, HBZ, HCLS1, HCRT, HFE, HMGB1, HMOX1, HSPA9, HSPB1, IKZF1, IL10RA, IL1B, IL6, ILDR1, INAVA, IQCB1, IRX3, JAK2, KCNQ1, KIT, KMT2E, LEP, LEPR, LOC100152566, LOC100519130,
LOC102165761, LOC110255300, LOC110258578, LOC110258579, LOC110259958, LPCAT3, LRRC19, LSR, LYAR, MBL1, MBL2, MC5R, MCHR1, MED1, MEF2C, METRNL, MFHAS1, MIMS1, MIMS2, MIP, MPIG6B, NAPSA, NEMP1, NFKBIZ, NLRP6,
NOTCH1, NPHP3, NR1D1, NR1D2, NXNL1, NXNL2, OAS1, P02009, P04246, PACS1, PASK, PBLD, PERP, PLEK2, PM20D1, PPARD, PPARGC1B, PPP2CA, PPP2R1A, PPRC1, PRICKLE1, PRKAA1, PROM1, PRRC1, PTK2B,
RAB3D, RACGAP1, RBP4, RCN3, RCOR1, RIPK3, RP1, RPE65, RPS14, RRP8, SCNN1A, SCNN1B, SCNN1G, SCT, SELENOW, SFTPD, SH2B3, SIT1, SLC15A4, SLC1A5, SLC25A38, SLC25A4, SLC25A5, SLC28A2, SLC2A1,
SMIM1, SOD1, SOX9, SPATA7, SQSTM1, SRC, ST6GALNAC1, STAT3, STAT5A, STAT5B, STRAP, SUCNR1, TAL1, TENT4B, TF, TFF1, TFF2, TFF3, TFR2, TFRC, TJP1, TJP3, TLR4, TLR9, TMEM63A,
TMEM63B, TMPRSS6, TNFAIP3, TNFRSF11A, TNFRSF13B, TNFSF13, TPP1, TRAF6, TRPM2, TRPV4, TSKU, TSPO2, TULP1, UBAP2, UBAP2L, UCP2, UCP3, UFL1, USH1G, USP45, VEGFA, VPS54, VSIG1, WFS1, WHRN,
WNK4, WWTR1, XIAP, XKR8, YAP1, ZBTB7A, ZBTB7B, ZC3H8, ZFPM1, ZNHIT1
